# Streptococcal tonsillitis_Tonsillar Lymphoid Tissue_GSE11494

Organism: Homo sapiens
Source: Harmonizome dataset GEO Signatures of Differentially Expressed Genes for Diseases
Set type: disease perturbation
Association: gene-disease associations by differential expression of gene following disease perturbation
Measurement: gene expression by microarray

Increased expression (300):
RNH1, MAPK3, FTH1, TMEM50A, DBNL, MYO18A, VPS28, C12orf57, MLF2, HMOX2, NHERF1, ADD1, SOWAHB, LASP1, LRP10, IDH3A, CAPNS1, ISYNA1, PRKAB1, HDAC3, NAA20, MRPS17, DPCD, C6orf136, ERGIC3,
CLIP4, KDM1A, FNTA, PPP3CB, NDUFB7, SURF1, PPP6C, SNX3, PGLS, BAG6, MAP1LC3B, SUDS3, ELF3, COX6A1, SELENOW, MOCOS, SNX9, CRIP1, HIRIP3, DALRD3, SH3RF1, RHOG, LSM4, VDAC2, SSNA1,
HDAC1, SLC24A3, ZNF32, BLTP3B, GRK2, RCAN1, TENT2, FAM76B, TRAPPC8, PSMA5, RXYLT1, PUM1, TRIM28, ZC3H3, PITPNM1, TJP2, HSPA4L, HGS, STX7, NR3C1, NDUFAF3, RBP1, POLR2I, PDP2, EGLN2,
RAB14, CNIH4, ABHD4, UBE2D1, AMACR, CNOT8, NLRP3, NAF1, SCARF1, SSRP1, CTSH, FAM53C, RPS5, NUDT14, PINK1, RXRB, MAP3K1, SNX18, VEGFB, MRPL14, TJP3, EIF3D, CIMAP1B, ATP6V0E1, PIGP,
ELP5, MYO19, ERP29, HCFC1R1, RPL13, XPOT, SRSF4, KCTD20, ZNF655, COL4A2, ATXN7L3, PLOD3, MIB2, FOS, WBP4, PPP1R35, GPS2, AKIP1, UQCRC1, IFT43, RPL24, RGS3, NABP2, USE1, TMEM216,
CBX4, PKIG, TST, GNA11, ILK, VPS72, ACVRL1, OAZ2, POLRMT, PPP1R16A, AP3M2, CUL1, RBM22, SCPEP1, KIF9, KCNH3, FBH1, CDCP1, NOSIP, ANXA11, ACTN4, STX4, ABRAXAS2, TMEM192, STAT6,
CBLL1, SF3A3, ZFYVE9, CBR1, PLAAT3, KCTD17, ANKS1A, MRPL39, NHSL3, SLC67A1, RIMS4, PBX1, ATP6V1C2, PRMT1, ZNHIT1, PSMB3, PPP2R1A, CSRP2, LAPTM4B, MKNK1, PPP1R18, HNRNPUL2, UBR3, PGD, CSNK2B,
PLTP, ACBD6, GATAD2A, BIRC2, LPAR6, ZNF354B, PKP3, CBR4, TMBIM1, TMEM250, SLC4A2, CADM4, SPACA9, TCEA1, IGFBP4, TMEM176B, GPX4, RING1, SPSB2, TMEM35B, GRINA, ANXA4, PTDSS2, IGBP1, PRR15L,
RPS9, MICAL2, DNAAF5, MEAF6, CCT4, SMAGP, COX4I1, TBC1D12, CCNG2, P2RY6, UVRAG, ALDH3B1, PEF1, ZNF639, GNAI2, CLN6, DTX3, CFAP126, NAA35, LXN, AKR1A1, SERPINB11, SLC12A7, SPMAP2L, ZFC3H1,
YWHAB, SLC9A1, LYZ, INTS15, EIF6, HDGFL3, PPDPF, NUAK2, APEH, CDHR4, SDHC, CUTA, ANXA3, ADGRL4, OGG1, TRIM62, ACBD4, MOCS2, RPS24, SCNN1A, G6PD, GRN, TMEM98, TAGLN, NDUFA6,
CAVIN3, BRI3, PPP4R1, XRN2, KLHDC10, LYNX1, TAB2, TAF10, RDM1, MXD4, PHKG2, CTSZ, DGKA, SH3BP5L, NICN1, CIMIP5, UACA, TULP3, ACOT2, RTN3, ZMYND8, ACTG1, ISY1-RAB43, LAMTOR3, HDC,
MXI1, SDF2, FBXW5, GADD45G, NTPCR, NOC4L, GMPR, DCTN2, IRS1, KRT18, MAPK13, PPP4C, SHKBP1, LRWD1, FLCN, ATP5IF1, PPT2, PDK3, TTC39A, WNT11, RSPH9, LTBR, IFNAR1, NIT1, PYGO2

Decreased expression (300):
GABRA4, SLC25A5, OAZ1, GLRX2, UQCRB, SH3BP4, YWHAE, SLC71A1, ROMO1, OXCT1, C18orf32, KATNA1, ZBTB11, DHRS4, SRP14, ALG10, YTHDF3, NEDD8, ERGIC2, ITFG1, SPCS2, NDUFB5, TMED10, LARP4, MAGT1,
SERINC1, DNAJC8, AHCY, RIDA, BPNT2, CSNK1D, NBR1, DYNLT3, DNAJC3, MRPL48, BRCC3, CCT7, CS, NCOA4, RPS27L, FAF1, MRPL12, CARM1, MIA2, NDUFA1, DNAJC5, ATP6AP1, COMMD3, COPZ1, HNRNPM,
NR4A2, MFAP1, UBE2G1, PSMA4, NDUFA9, RHEB, GNAI3, PSMA7, TOMM20, CLN8, MTHFD2L, PPP2CA, RIPK4, VMP1, TSPAN5, RNF7, SCAMP1, SERF2, LRRC58, PCNP, METTL1, XTBD1, COQ2, TMX1, PI4K2B,
IPO9, FILIP1L, ETFB, SLC35F5, NAGA, NXT1, CHCHD2, RDX, CHCHD1, AMD1, RPS12, AGPAT5, SMNDC1, CSDE1, AASS, POMGNT1, TEX261, TMCO1, HSD17B4, HSPD1, IQGAP2, AKR1B1, SLC35B1, BSCL2, TPD52L1,
PSMB5, H2BC10, TMEM234, NDUFB11, PPP4R2, HNRNPK, GRSF1, POLR2M, COP1, ERO1A, DCTN3, SYNCRIP, REPS1, CCT5, CANX, CNBP, TMEM208, MORF4L2, FBL, MRPL50, MOB4, GHITM, COX5A, SLC71A2, MTFR1,
DHRS1, UBE2H, GINM1, SUMO2, IK, TRIT1, ISOC1, C1GALT1C1, SLC38A1, ESF1, NDUFS6, NME1, MRPS16, TMEM64, SGPP1, TC2N, SEC61A1, CEACAM1, CHUK, DDX1, ALG14, PPP1R7, TPST2, HTATSF1, STK26,
FSAF1, VTI1B, ARMC8, SPTSSA, C6orf120, SF3B2, SEL1L, SCP2, SRSF1, MTHFD1, PSMD6, FBXO30, DENND4C, MKKS, SLC35A3, HPF1, GALNT7, LOC100129361, G3BP2, GRWD1, BORCS5, AHCYL1, SERP1, CEP76, ECHDC1,
EIF5, POP7, CLCN3, KCNK1, H3C8, PIN1, MAN1C1, DYNLRB1, EIF5A, MFSD6, CCT2, DPY30, CDK2AP1, RRS1, SPCS3, ATP5F1B, UQCRHL, GARS1, CDK5RAP3, LTAP1, YTHDF2, GNAQ, PFKM, WWP1, TRIM16,
TALDO1, GOLGA7, RPL7, EIF4A1, CRLS1, SLC9A6, RRAGC, UFSP2, SAR1B, AKAP5, MRPL32, CENPC, OTUD6B, SYNGR2, YTHDF1, ATP6V0D1, AP4S1, ENSA, DENND10, RAB24, TM9SF3, MIER2, MMGT1, PPP1R10, ARL6IP4,
USP1, UFL1, KDM4C, PSMD12, DCTD, GSTM1, DNAJB11, TM9SF4, AP3M1, C12orf43, NGLY1, MTMR6, YARS2, PEX11A, DGCR2, HSBP1, EIF2S3, SLC35A1, CNOT7, GNPTG, GTF2E2, TENT5B, PTGR3, CAPN7, RRAS2,
SEC63, MRPL4, NUP50, DHX15, DNAAF2, TSPAN13, FAM174C, ATP1B3, TXLNA, COPE, RPN2, CRACDL, ISCU, RWDD4, CD99L2, BCCIP, GRPEL1, MAPK1, LYAR, H2AZ1, ATP5PB, RPL15, ODC1, AP1M2, NARS1,
EPS8, TIPIN, FAM114A1, MLLT3, EID1, GTF2A2, TSPYL1, TIMM23, NFIB, IER3IP1, DYNC1LI1, VBP1, MRPL9, MAP3K4, AKT2, TRAPPC2, NUP58, RAB10, PABIR2, USP33, SSR3, MIEN1, HIBCH, QRICH1, ITGBL1

Study: GSE11494
Link: http://www.ncbi.nlm.nih.gov/geo/query/acc.cgi?acc=GSE11494
